# response to heat (GO:0009408)

Organism: Rattus norvegicus
Source: miEAA, GO Annotations indirect mature

microRNAs (20):
- rno-miR-206-3p
- rno-miR-1-3p
- rno-miR-15b-5p
- rno-miR-132-3p
- rno-miR-350
- rno-miR-141-3p
- rno-miR-7a-5p
- rno-miR-30c-1-3p
- rno-miR-203a-3p
- rno-miR-125a-5p
- rno-miR-34a-5p
- rno-miR-664-3p
- rno-miR-190a-5p
- rno-miR-17-5p
- rno-miR-290
- rno-miR-16-5p
- rno-miR-27b-3p
- rno-miR-133b-5p
- rno-miR-338-3p
- rno-miR-320-3p
